# PMC10950852__F9

Organism: Homo sapiens
Source: Harmonizome dataset PFOCR Pathway Figure Associations 2024
Set type: pathway
Association: protein-pathway associations extracted from figures in published literature
Measurement: association by literature curation

Paradigm illustrates the beneficial efficacy of ginseng extracts in modulating circadian rhythm and inflammation (Pathway Figure Optical Character Recognition, )

Genes (7):
CLOCK, FFAR3, FGF21, NOD2, PCNA, PGLYRP1, TLR4

Study: PMC10950852
Link: https://pfocr.wikipathways.org/figures/PMC10950852__F9.html
